Organism: Homo sapiens
Source: miEAA, GO Annotations indirect mature

microRNAs (194):
hsa-miR-143-3p, hsa-miR-4328, hsa-miR-5006-3p, hsa-miR-5579-5p, hsa-miR-4797-5p, hsa-miR-450a-1-3p, hsa-miR-16-2-3p, hsa-miR-8485, hsa-miR-1224-5p, hsa-miR-548l, hsa-miR-130a-3p, hsa-miR-4689, hsa-miR-3190-3p, hsa-miR-6737-5p, hsa-miR-454-3p, hsa-miR-125a-3p, hsa-miR-505-3p, hsa-miR-548a-3p, hsa-miR-548aa, hsa-miR-301b-3p, hsa-miR-519d-3p, hsa-miR-6812-5p, hsa-miR-548az-3p, hsa-miR-887-5p, hsa-miR-576-5p,
hsa-miR-152-3p, hsa-let-7b-5p, hsa-miR-4495, hsa-miR-140-5p, hsa-miR-215-5p, hsa-miR-4633-5p, hsa-miR-3613-3p, hsa-miR-4726-3p, hsa-miR-450b-3p, hsa-miR-4516, hsa-miR-378b, hsa-miR-130b-3p, hsa-miR-4797-3p, hsa-miR-17-5p, hsa-miR-3122, hsa-miR-205-5p, hsa-miR-3913-5p, hsa-miR-186-5p, hsa-miR-7977, hsa-miR-4463, hsa-miR-4755-5p, hsa-miR-6830-3p, hsa-miR-106b-5p, hsa-miR-4264, hsa-miR-6882-5p,
hsa-miR-3915, hsa-miR-584-5p, hsa-miR-197-5p, hsa-miR-106b-3p, hsa-miR-6806-3p, hsa-miR-331-3p, hsa-miR-5000-5p, hsa-miR-1238-5p, hsa-miR-3934-5p, hsa-miR-193a-3p, hsa-miR-380-3p, hsa-miR-342-5p, hsa-miR-548t-3p, hsa-miR-4719, hsa-miR-184, hsa-miR-6766-5p, hsa-miR-1277-5p, hsa-miR-106a-3p, hsa-miR-526b-3p, hsa-miR-3928-5p, hsa-miR-625-3p, hsa-miR-6513-5p, hsa-miR-6747-5p, hsa-miR-3176, hsa-miR-5571-5p,
hsa-miR-323b-3p, hsa-miR-193b-3p, hsa-miR-583, hsa-miR-616-3p, hsa-miR-190a-3p, hsa-miR-411-3p, hsa-miR-764, hsa-miR-4773, hsa-miR-3922-3p, hsa-miR-3916, hsa-miR-892b, hsa-miR-3124-3p, hsa-miR-4748, hsa-miR-5003-5p, hsa-miR-4708-5p, hsa-miR-5703, hsa-miR-18a-3p, hsa-miR-335-5p, hsa-miR-4434, hsa-miR-623, hsa-miR-20b-5p, hsa-miR-4799-5p, hsa-miR-501-5p, hsa-miR-1270, hsa-miR-4263,
hsa-miR-532-5p, hsa-miR-203a-3p, hsa-miR-6507-5p, hsa-miR-1226-3p, hsa-miR-204-5p, hsa-miR-6505-5p, hsa-miR-4644, hsa-miR-4770, hsa-miR-1252-3p, hsa-miR-548az-5p, hsa-miR-106a-5p, hsa-miR-26b-5p, hsa-miR-4733-3p, hsa-miR-3150b-3p, hsa-miR-548ar-3p, hsa-miR-548t-5p, hsa-miR-380-5p, hsa-miR-3609, hsa-miR-6819-5p, hsa-miR-1913, hsa-miR-6740-5p, hsa-miR-548ap-3p, hsa-miR-4295, hsa-miR-92a-3p, hsa-miR-608,
hsa-miR-4531, hsa-miR-587, hsa-miR-3667-3p, hsa-miR-145-5p, hsa-miR-4784, hsa-miR-671-5p, hsa-miR-3666, hsa-miR-4307, hsa-miR-6077, hsa-miR-3928-3p, hsa-miR-3646, hsa-miR-7152-5p, hsa-miR-653-5p, hsa-miR-4796-3p, hsa-miR-301a-3p, hsa-miR-5582-3p, hsa-miR-27b-3p, hsa-miR-7-5p, hsa-miR-548e-3p, hsa-miR-4306, hsa-miR-545-5p, hsa-miR-1229-3p, hsa-miR-326, hsa-miR-4268, hsa-miR-195-3p,
hsa-miR-3119, hsa-miR-185-5p, hsa-miR-297, hsa-miR-3924, hsa-miR-567, hsa-miR-20a-5p, hsa-miR-5089-5p, hsa-miR-7155-5p, hsa-miR-5705, hsa-miR-548f-3p, hsa-miR-6859-5p, hsa-miR-6088, hsa-miR-1266-3p, hsa-miR-6728-5p, hsa-miR-5011-5p, hsa-miR-148b-3p, hsa-miR-3153, hsa-miR-5190, hsa-miR-6083, hsa-miR-4758-5p, hsa-miR-510-3p, hsa-miR-342-3p, hsa-miR-148a-3p, hsa-miR-548ah-5p, hsa-miR-211-5p,
hsa-miR-3125, hsa-miR-379-3p, hsa-miR-4446-5p, hsa-miR-769-3p, hsa-miR-192-5p, hsa-miR-4464, hsa-miR-6733-5p, hsa-miR-324-3p, hsa-miR-4651, hsa-miR-6756-5p, hsa-miR-197-3p, hsa-miR-3925-5p, hsa-miR-1264, hsa-miR-4664-5p, hsa-miR-93-5p, hsa-miR-6858-5p, hsa-miR-563, hsa-miR-6739-5p, hsa-miR-155-5p

microRNA set: negative regulation of insulin-like growth factor receptor signaling pathway (GO:0043569)
